MP:0005634 decreased circulating sodium level
Mus musculus, Enrichr library MGI Mammalian Phenotype 2017

Set type: genes associated with a phenotype

Genes (19):
- Bsnd (barttin CLCNK type accessory beta subunit)
- Cpa2 (carboxypeptidase A2, pancreatic)
- Dusp4 (dual specificity phosphatase 4)
- Dync1i2 (dynein cytoplasmic 1 intermediate chain 2)
- Elk4 (ETS transcription factor ELK4)
- Farsa (phenylalanyl-tRNA synthetase, alpha subunit)
- Fkbp9 (FK506 binding protein 9)
- Grin2d (glutamate receptor, ionotropic, NMDA2D (epsilon 4))
- Ndufa8 (NADH:ubiquinone oxidoreductase subunit A8)
- Nfkb1 (nuclear factor of kappa light polypeptide gene enhancer in B cells 1, p105)
- Nr3c2 (nuclear receptor subfamily 3, group C, member 2)
- Polr2h (polymerase (RNA) II (DNA directed) polypeptide H)
- Ramp1 (receptor (calcitonin) activity modifying protein 1)
- Scnn1g (sodium channel, nonvoltage-gated 1 gamma)
- Slc26a3 (solute carrier family 26, member 3)
- Slc38a10 (solute carrier family 38, member 10)
- Slc4a4 (solute carrier family 4 (anion exchanger), member 4)
- Txnip (thioredoxin interacting protein)
- Wwox (WW domain-containing oxidoreductase)
